GO term: development of primary male sexual characteristics
Species: Sus scrofa
Database: Gene Ontology annotations
Description: The process whose specific outcome is the progression of the primary male sexual characteristics over time, from their formation to the mature structures. The primary male sexual characteristics are the testes, and they develop in response to sex hormone secretion.
Identifier: GO:0046546
Parent terms: is a development of primary sexual characteristics; part of male sex differentiation
Child terms with annotated genes: male gonad development (53)
Aspect: biological process
Evidence codes: IBA biological aspect of ancestor; IEA electronic annotation

Genes annotated directly (2):
- AMH (anti-Mullerian hormone): involved in, IBA
- LHFPL2 (LHFPL tetraspan subfamily member 2): involved in, IEA

Further genes annotated to more specific terms (52):
GJA1, RARA, ACE, ADAM3A, I3L6Z4, A0A5G2RK49, DNAAF11, WT1, SIX4, SRD5A1, GATA6, WNT5A, NKX3-1, ADAM29, ADAM21, ADAM20, GATA1, C1H18orf63, A0A287BNZ6, ING2, A0A8W4FPD2, REN, A0A287AE08, WNT2B, TFAP2C,
FSHR, ADAM30, LRP2, SRD5A2, LOC100049687, GATA4, A0A287AJR1, F1S4A3, GATA3, KITLG, A0A5G2QTR7, AR, MAMLD1, INHBA, DMRT1, NR0B1, ADAM18, ADAM32, SOX9, LOC110258345, HMGB2, LOC110256875, FGF9, NR5A1, A0A4X1THN6,
F1RJL7, LHCGR
